retinitis pigmentosa 10
Saccharomyces cerevisiae S288C, Alliance of Genome Resources disease annotations

A retinitis pigmentosa that has material basis in mutation in the IMPDH1 gene on chromosome 7q32.

Identifier: DOID:0110388
Synonyms: RP10
Parent terms: is a autosomal dominant disease; is a retinitis pigmentosa
Evidence codes: IEA electronic annotation

Associated genes (3):
- IMD3 (IMP dehydrogenase IMD3): implicated via orthology, IEA based on IMPDH1 (Hsa)
- IMD2 (IMP dehydrogenase IMD2): implicated via orthology, IEA based on IMPDH1 (Hsa)
- IMD4 (IMP dehydrogenase IMD4): implicated via orthology, IEA based on IMPDH1 (Hsa)
